# secretory granule-lysosome fusion

Organism: Mus musculus
Source: Gene Ontology annotations
Aspect: biological process
Evidence codes: IBA biological aspect of ancestor

The cellular process that results in the fusion of secretory granules with lysosomes to form crinosomes.

Genes annotated directly (1):
- Vamp7 (vesicle-associated membrane protein 7): involved in, IBA

Identifier: GO:0160156
Parent terms: is a vesicle fusion; part of crinophagy
